PMC7290655 F6
Homo sapiens, Enrichr library PFOCR Pathways 2023

Study: PMC7290655
Set type: genes read from a pathway figure of a published paper
Resource: https://pfocr.wikipathways.org/

Genes (24):
- YWHAZ (tyrosine 3-monooxygenase/tryptophan 5-monooxygenase activation protein zeta)
- CDKN1B (cyclin dependent kinase inhibitor 1B)
- YWHAE (tyrosine 3-monooxygenase/tryptophan 5-monooxygenase activation protein epsilon)
- YWHAG (tyrosine 3-monooxygenase/tryptophan 5-monooxygenase activation protein gamma)
- INSR (insulin receptor)
- IRS1 (insulin receptor substrate 1)
- YWHAQ (tyrosine 3-monooxygenase/tryptophan 5-monooxygenase activation protein theta)
- SFN (stratifin)
- TBC1D4 (TBC1 domain family member 4)
- IGF1R (insulin like growth factor 1 receptor)
- BAD (BCL2 associated agonist of cell death)
- FOXO3 (forkhead box O3)
- TSC2 (TSC complex subunit 2)
- EGFR (epidermal growth factor receptor)
- AKT1 (AKT serine/threonine kinase 1)
- GRB2 (growth factor receptor bound protein 2)
- FGFR1 (fibroblast growth factor receptor 1)
- PIK3R1 (phosphoinositide-3-kinase regulatory subunit 1)
- YWHAQ-PS3
- GSK3B (glycogen synthase kinase 3 beta)
- SHC1 (SHC adaptor protein 1)
- YWHAH (tyrosine 3-monooxygenase/tryptophan 5-monooxygenase activation protein eta)
- RAF1 (Raf-1 proto-oncogene, serine/threonine kinase)
- YWHAB (tyrosine 3-monooxygenase/tryptophan 5-monooxygenase activation protein beta)
